CCND2 (cyclin D2) (part 1 of 3)
Homo sapiens, GTRD 20.06

Method: at least one ChIP-seq meta-cluster of the factor in the promoter, -1000 to +100 bp from the transcription start site

Bound genes (6626):
AAAS, AACS, AAK1, AAMDC, AAR2, AARS1, AARS2, AARSD1, AASDH, AATBC, ABCA1, ABCA2, ABCA7, ABCB10, ABCB6, ABCB7, ABCB9, ABCC10, ABCD1, ABCD4, ABCE1, ABCF1, ABCF3, ABHD10, ABHD11,
ABHD13, ABHD14A, ABHD14A-ACY1, ABHD14B, ABHD17A, ABHD17B, ABHD18, ABHD2, ABHD5, ABI2, ABI3BP, ABL2, ABLIM1, ABLIM3, ABR, ABRAXAS1, ABRAXAS2, ABT1, ABTB1, AC000403.1, AC001226.1, AC002470.1, AC004156.1, AC004263.1, AC004839.2,
AC005229.4, AC005288.1, AC005332.4, AC005381.1, AC005486.1, AC005523.1, AC005540.1, AC005757.1, AC005759.1, AC005786.2, AC005920.1, AC006116.9, AC006449.6, AC006483.2, AC006960.3, AC007663.3, AC007881.3, AC007991.2, AC008115.1, AC008406.3, AC008572.1, AC008686.1, AC008700.1, AC008735.2, AC008764.7,
AC009126.1, AC009133.4, AC009271.1, AC009495.3, AC009570.1, AC009812.1, AC009961.1, AC010336.1, AC010654.1, AC010761.2, AC010761.5, AC010997.2, AC011445.2, AC011815.1, AC012313.7, AC012358.3, AC012485.1, AC012615.1, AC013394.1, AC013565.3, AC015795.1, AC015813.1, AC015849.2, AC015912.3, AC016405.2,
AC016738.1, AC016876.3, AC017083.1, AC018653.1, AC020765.2, AC020910.5, AC021016.3, AC022113.1, AC022154.1, AC022762.2, AC024575.1, AC025580.3, AC026471.1, AC026691.1, AC027307.1, AC027644.3, AC034102.3, AC040914.1, AC053503.5, AC064807.3, AC067930.1, AC068205.2, AC068831.6, AC069148.1, AC069213.1,
AC073046.1, AC073050.1, AC073263.2, AC073314.1, AC073389.1, AC073508.3, AC073657.1, AC073896.4, AC073957.1, AC074044.1, AC079174.1, AC079305.1, AC079305.3, AC079684.1, AC083880.1, AC084125.1, AC087289.2, AC087289.5, AC087500.2, AC087752.3, AC090340.1, AC090607.5, AC090826.2, AC090844.2, AC091045.1,
AC091271.1, AC092119.3, AC093503.1, AC093503.2, AC100793.2, AC103724.3, AC104123.1, AC106874.1, AC108058.1, AC108752.1, AC110285.6, AC110769.2, AC112220.2, AC114956.1, AC114956.3, AC116036.2, AC117394.2, AC120024.1, AC121338.2, AC122688.2, AC126763.1, AC127002.2, AC132872.1, AC133550.3, AC133552.5,
AC134682.1, AC134772.1, AC135048.3, AC135178.4, AC135782.3, AC137590.2, AC137630.3, AC138207.4, AC139530.1, AC145285.3, AC145285.6, AC231533.1, AC233992.3, AC242426.2, AC242426.3, AC243571.2, AC243829.1, AC243960.1, AC243967.3, AC245014.3, AC245052.1, ACAA1, ACACA, ACACB, ACAD10,
ACAD11, ACAD9, ACADM, ACAP2, ACAP3, ACBD3, ACBD4, ACLY, ACO1, ACOT13, ACOT8, ACOX1, ACOX3, ACP2, ACSL1, ACSL3, ACSL5, ACSS2, ACTB, ACTN3, ACTN4, ACTR10, ACTR3, ACTR3B, ACTR8,
ACYP1, ACYP2, AD000671.3, ADA2, ADAM15, ADAM23, ADAM8, ADAM9, ADAMTS17, ADAMTS3, ADAMTS7, ADAMTSL5, ADAP1, ADARB1, ADAT1, ADAT2, ADCK1, ADD1, ADGRL1, ADIPOR2, ADK, ADM, ADNP, ADPRM, ADPRS,
ADRA1A, ADRM1, ADSL, AEBP2, AF129075.2, AF213884.3, AFF1, AFF3, AFF4, AFF4-DT, AFG2B, AFG3L1P, AFG3L2, AFMID, AGA, AGAP1, AGAP3, AGBL3, AGBL5, AGBL5-AS1, AGGF1, AGK, AGK-DT, AGL, AGO1,
AGO2, AGPAT1, AGPAT3, AGRN, AHI1, AHI1-DT, AIDA, AIP, AIRIM, AK2, AK9, AKAP1, AKAP1-DT, AKAP10, AKAP11, AKAP13, AKAP19, AKAP7, AKAP8L, AKAP9, AKIP1, AKIRIN1, AKIRIN2, AKR1A1, AKR1D1,
AKR7A2, AKT2, AKT3, AL008635.1, AL022157.1, AL022313.2, AL023806.1, AL031432.3, AL031665.2, AL035420.3, AL035427.1, AL035701.1, AL049780.2, AL080276.2, AL109945.1, AL118558.3, AL121672.1, AL121845.4, AL121906.1, AL133551.1, AL136131.3, AL137802.2, AL138831.1, AL138885.2, AL138966.2,
AL139099.4, AL139246.5, AL139384.2, AL157813.1, AL158211.3, AL158832.1, AL160313.1, AL161729.1, AL162311.3, AL353801.3, AL355001.2, AL356488.2, AL357314.1, AL358472.4, AL359710.1, AL359711.2, AL359878.1, AL360012.1, AL451085.1, AL451137.2, AL583722.2, AL592166.1, AL645608.1, AL672277.1, AL732292.2,
ALAD, ALAS1, ALCAM, ALDH18A1, ALDH1B1, ALDH1L2, ALDH9A1, ALDOA, ALG1, ALG10, ALG10B, ALG13, ALG2, ALG3, ALG5, ALG6, ALG8, ALG9, ALKBH1, ALKBH2, ALKBH4, ALKBH6, ALPK1, AMACR, AMBRA1,
AMD1, AMDHD2, AMFR, AMMECR1, AMOTL1, AMPD2, AMPD3, ANAPC10, ANAPC15, ANAPC16, ANAPC2, ANAPC4, ANAPC5, ANGEL1, ANGEL2, ANGPTL6, ANKAR, ANKEF1, ANKFY1, ANKMY1, ANKRD11, ANKRD12, ANKRD13A, ANKRD13B, ANKRD13D,
ANKRD17, ANKRD17-DT, ANKRD28, ANKRD33B, ANKRD36, ANKRD36B, ANKRD36BP2, ANKRD42, ANKRD42-DT, ANKRD46, ANKRD49, ANKRD54, ANKRD6, ANKS6, ANO10, ANO8, ANP32A, ANP32B, ANP32E, ANTKMT, ANXA11, ANXA2, ANXA2R, ANXA2R-AS1, ANXA4,
ANXA5, ANXA6, AOPEP, AP000347.2, AP000350.5, AP000769.2, AP000842.1, AP000894.4, AP000936.1, AP001062.2, AP001107.5, AP001160.3, AP001269.4, AP003068.1, AP003900.1, AP004609.3, AP1B1, AP1G2, AP1S2, AP1S3, AP2A2, AP2B1, AP2S1, AP3B1, AP3B2,
AP3M2, AP4B1, AP5M1, AP5Z1, APEH, APEX2, API5, APIP, APMAP, APOBEC3B, APOBEC3C, APOBEC3D, APOL2, APOLD1, APPL1, APPL2, APTR, APTX, AQR, ARAF, ARAP1, ARCN1, AREL1, ARF1, ARF3,
ARF5, ARF6, ARFGAP1, ARFGEF1, ARFGEF1-DT, ARFGEF2, ARFIP1, ARFIP2, ARGLU1, ARHGAP20, ARHGAP23, ARHGAP24, ARHGAP27, ARHGAP31-AS1, ARHGAP45, ARHGDIA, ARHGEF12, ARHGEF28, ARHGEF37, ARHGEF9, ARID1A, ARID4A, ARID4B, ARIH1, ARK2N,
ARL13B, ARL14EP, ARL15, ARL16, ARL3, ARL4A, ARL5A, ARL5B, ARL6IP1, ARL6IP4, ARL6IP5, ARL6IP6, ARL8B, ARMC10, ARMC2, ARMC5, ARMC6, ARMC7, ARMC9, ARMH3, ARNT, ARPC1A, ARPC1B, ARPC2, ARPC3,
ARPC5, ARPC5L, ARRDC1, ARRDC3, ARRDC3-AS1, ARSA, ARV1, ASAH1, ASAH2B, ASAP1, ASB13, ASB6, ASCC1, ASCC2, ASF1A, ASH2L, ASL, ASNS, ASPH, ASPSCR1, ASTE1, ASTN2, ASXL1, ATAD2, ATAD2B,
ATAD3C, ATAD5, ATF1, ATF4, ATF6, ATF6-DT, ATF6B, ATF7IP2, ATG101, ATG14, ATG16L1, ATG4B, ATG4C, ATG4D, ATG5, ATG7, ATL2, ATM, ATMIN, ATN1, ATOSA, ATOSB, ATP13A1, ATP13A4, ATP1B3,
ATP23, ATP2B1, ATP2B4, ATP5F1B, ATP5F1D, ATP5F1E, ATP5MC2, ATP5MC3, ATP5ME, ATP5MF, ATP5MF-PTCD1, ATP5PO, ATP6AP1, ATP6AP1-DT, ATP6V0CP3, ATP6V0D1, ATP6V0D1-DT, ATP6V1B2, ATP6V1C1, ATP6V1E1, ATP6V1F, ATP6V1G2, ATP6V1G2-DDX39B, ATP7A, ATP7B,
ATP8B2, ATPAF1, ATR, ATRAID, ATRN, ATRX, ATXN1L, ATXN2, ATXN2L, ATXN7L3B, AUP1, AURKAIP1, AURKB, AUTS2, AZI2, AZIN2, B2M, B3GALNT2, B3GAT3, B4GALT3, B4GALT4, B9D1, BABAM2, BACC1, BACH2,
BAD, BAHCC1, BAK1, BANK1, BARHL1, BARX2, BASP1-AS1, BAX, BAZ1B, BAZ2A, BBC3, BBLN, BBS1, BBS2, BBS5, BBS7, BBS7-DT, BCAN-AS2, BCAP29, BCAP31, BCAS4, BCAT2, BCDIN3D, BCDIN3D-AS1, BCKDHA,
BCKDHB, BCL2, BCL2L1, BCL2L13, BCL3, BCL6, BCL7B, BCL7C, BCL9, BCL9L, BCORL1, BCS1L, BDH1, BDH2, BECN1, BEND3, BET1, BET1L, BHLHA15, BHLHE41, BICD1, BICRA, BICRA-AS2, BICRAL, BIN3,
BIVM, BKGD, BLM, BLMH, BLOC1S2, BLOC1S4, BLOC1S5, BLOC1S5-TXNDC5, BLTP2, BMF, BMI1, BMP4, BMP8B, BMS1, BMS1P4, BMS1P4-AGAP5, BOD1L1, BOLA1, BOLA3, BOLA3-DT, BOLL, BORA, BORCS5, BPNT2, BPTF,
BRAP, BRD1, BRD10, BRD2, BRD3, BRD7, BRF1, BRF2, BRI3, BRINP2, BRIX1, BRK1, BRMS1, BROX, BRPF1, BRSK1, BRWD1, BSCL2, BSG, BTAF1, BTBD1, BTBD2, BTBD3, BTBD8, BTC,
BTF3L4, BTG2, BTG2-DT, BTG3, BTK, BUB1, BUB1B, BUD23, BX284668.6, BX323046.1, C10orf88, C11orf24, C11orf58, C11orf68, C12orf43, C12orf57, C12orf76, C16orf46, C16orf95, C16orf95-DT, C17orf100, C19orf12, C19orf53, C1D, C1GALT1C1,
C1orf159, C1orf174, C1orf21, C1orf21-DT, C1orf216, C1orf50, C1orf52, C1orf53, C1QBP, C1QTNF6, C1R, C1RL, C1RL-AS1, C22orf23, C22orf39, C22orf46P, C2CD2L, C2CD5, C2orf42, C2orf68, C2orf76, C3orf18, C3orf38, C3orf52, C3orf86P,
C5AR2, C5orf34, C6orf52, C6orf62, C8G, C8orf33, C8orf44, C8orf76, C9orf40, C9orf72, C9orf78, C9orf85, CA2, CAB39, CAB39L, CABIN1, CABLES1, CABLES2, CACNA1D, CACNA2D4, CACNB1, CACTIN, CACYBP, CAD, CADM1,
CADM2, CALCB, CALCOCO2, CALHM1, CALM1, CALM2, CALM3, CALR, CAMK2D, CAMKK2, CAMKMT, CAMLG, CANT1, CANX, CAPG, CAPN14, CAPN15, CAPRIN1, CAPS2, CAPZA1, CAPZA2, CAPZB, CARD8, CARD8-AS1, CARF,
CARHSP1, CARHSP1-DT, CARM1, CARNMT1, CARS2, CASC11, CASC3, CASKIN2, CASP10, CASP3, CASP8, CAST, CATSPER2P1, CATSPERG, CBFA2T2, CBFB, CBLN1, CBLN3, CBR1, CBR4, CBX3, CBX5, CBX7, CBY1, CBY2,
CC2D1B, CC2D2B, CCAR2, CCDC102B, CCDC107, CCDC117, CCDC120, CCDC121, CCDC124, CCDC13, CCDC134, CCDC136, CCDC137, CCDC144CP, CCDC149, CCDC157, CCDC186, CCDC24, CCDC25, CCDC3, CCDC30, CCDC32, CCDC39-AS1, CCDC43, CCDC47,
CCDC51, CCDC57, CCDC59, CCDC61, CCDC66, CCDC69, CCDC7, CCDC71, CCDC83, CCDC85C, CCDC86, CCDC87, CCDC90B, CCDC92B, CCDC97, CCNA2, CCNB3, CCNC, CCND2, CCND3, CCNG1, CCNG2, CCNH, CCNI, CCNL1,
CCNL2, CCP110, CCR1, CCR10, CCS, CCSER1, CCT4, CCT7, CCT8, CCZ1, CCZ1P1, CD164, CD226, CD27-AS1, CD274, CD276, CD28, CD46, CD48, CD68, CD74, CD82, CD99L2, CDC16, CDC20B,
CDC23, CDC25B, CDC26, CDC34, CDC37, CDC37L1, CDC37L1-DT, CDC40, CDC42EP4, CDC42SE1, CDC42SE2, CDK1, CDK10, CDK11A, CDK12, CDK13, CDK19, CDK2AP2, CDK5R1, CDKL1, CDKL3, CDKL5, CDKN1A, CDKN1B, CDKN2AIP,
CDKN2D, CDKN3, CDNF, CDPF1, CDR2, CDR2-DT, CDRT15P3, CDS2, CDYL, CDYL-AS1, CEACAM21, CEACAM7, CEBPB, CEBPB-AS1, CEBPD, CEBPZ, CEBPZOS, CELF2, CELSR2, CEMIP2, CENATAC, CENPA, CENPB, CENPBD1P, CENPE,
CENPK, CENPM, CENPT, CENPU, CEP104, CEP112, CEP120, CEP131, CEP170, CEP20, CEP250, CEP295, CEP41, CEP57L1, CEP76, CEP78, CEP89, CEP95, CEP97, CEPT1, CERK, CERS2, CERS6, CES2, CETN2,
CETN3, CETN3-AS1, CFAP119, CFAP184, CFAP210, CFAP221, CFAP298, CFAP298-TCP10L, CFAP410, CFAP43, CFAP52, CFAP57, CFAP61, CFAP69P1, CFAP77, CFL1, CGAS, CGGBP1, CGN, CGRRF1, CHAF1B, CHCHD1, CHCHD10, CHCHD2, CHCHD3,
CHCHD6, CHCHD7, CHD1, CHD2, CHD4, CHD7, CHD8, CHD9, CHEK1, CHEK2, CHID1, CHIT1, CHKB, CHKB-CPT1B, CHKB-DT, CHLSN, CHMP1B, CHMP3, CHMP4B, CHMP6, CHMP7, CHP1, CHRAC1, CHRNA5, CHROMR,
CHST15, CHST8, CHSY1, CHTF8, CHUK, CIAO1, CIAO2A, CIAO2B, CIC, CIDECP1, CIITA, CIPC, CIRBP, CIT, CITED1, CITED2, CIZ1, CKAP4, CKAP5, CKS1B, CKS2, CLASP1, CLASP2, CLASRP, CLCN2,
CLCN3, CLCN7, CLDN1, CLDN14, CLDN16, CLDND1, CLEC16A, CLHC1, CLIC2, CLIC4, CLINT1, CLIP2, CLK1, CLK3, CLK4, CLN3, CLN5, CLN6, CLN8, CLN8-AS1, CLOCK, CLP1, CLPB, CLPTM1, CLPTM1L,
CLPX, CLSPN, CLSTN1, CLTA, CLTC, CLTCL1, CLUL1, CMAS, CMIP, CMPK2, CMTM7, CMTR1, CMTR2, CNBD2, CNDP2, CNEP1R1, CNGA4, CNIH2, CNIH4, CNN2, CNNM4, CNOT1, CNOT2, CNOT4, CNOT6,
CNOT8, CNOT9, CNPY2, CNTD1, CNTNAP1, CNTROB, COA1, COA3, COA5, COA7, COASY, COG1, COG2, COG5, COG8, COIL, COL1A1, COL9A2, COLGALT1, COMMD1, COMMD10, COMMD3, COMMD3-BMI1, COMMD4, COMMD5,
COMMD6, COMT, COMTD1, COP1, COPB1, COPB2, COPB2-DT, COPE, COPG1, COPS2, COPS4, COPS5, COPS6, COPS7B, COPS8, COPS8-DT, COPS9, COPZ1, COQ10A, COQ10B, COQ5, COQ8A, CORO1A, CORO6, CORO7,
COSMOC, COX10, COX10-DT, COX15, COX16, COX19, COX20, COX4I1, COX5B, COX6B1, COX7A2, COX7C, COX8A, CPB2-AS1, CPD, CPEB2, CPEB2-DT, CPEB3, CPQ, CPS1, CPSF1, CPSF2, CPSF3, CPSF6, CPSF7,
CPVL, CRACR2A, CRAMP1, CRBN, CRCP, CREB1, CREB3, CREB3L4, CREBL2, CREBZF, CRELD2, CRK, CRTC3-AS1, CRYBB2P1, CRYL1, CRYZ, CSGALNACT2, CSGALNACT2-DT, CSK, CSNK1A1, CSNK1E, CSNK1G2, CSNK1G3, CSNK2A2, CSPP1,
CSRNP1, CSRNP2, CSTF2, CSTPP1, CT62, CTCF, CTDSP1, CTDSP2, CTIF, CTNNB1, CTPS1, CTR9, CTSA, CTSB, CTSO, CTSV, CTTNBP2, CUEDC1, CUEDC2, CUL1, CUL9, CUTC, CWC15, CWF19L1, CWF19L2,
CXADR, CXCR3, CXorf38, CXXC4, CXXC5, CYB561A3, CYC1, CYCS, CYLD, CYLD-AS1, CYP46A1, CYP4V2, CYP51A1, CYRIB, CYTH1, CYTIP, CZIB, CZIB-DT, D2HGDH, DAAM1, DAG1, DALRD3, DANCR, DAPK3, DBF4,
DBF4B, DBI, DBIL5P, DBNL, DBR1, DBT, DCAF1, DCAF11, DCAF12, DCAF13, DCAF15, DCAF16, DCAF5, DCAKD, DCBLD1, DCLK2, DCLRE1A, DCLRE1B, DCP1A, DCP2, DCPH1, DCTN1, DCTN3, DCTN4, DCTN6,
DCTN6-DT, DCUN1D1, DCUN1D2, DCUN1D4, DCUN1D5, DDA1, DDAH2, DDIAS, DDIT3, DDIT4, DDN, DDX1, DDX17, DDX19A, DDX19A-DT, DDX19B, DDX23, DDX25, DDX27, DDX39B, DDX39B-AS1, DDX3X, DDX42, DDX46, DDX49,
DDX5, DDX51, DDX52, DDX55, DDX59, DDX6, DEAF1, DECR2, DEDD, DEDD2, DEF8, DELE1, DEMA1, DENND1A, DENND2B, DENND3, DENND3-AS1, DENND4B, DENND4C, DENND6A-DT, DENND6B, DEPDC1, DEPDC1B, DEPP1, DERA,
DERL2, DESI2, DET1, DEXI, DFFB, DGAT1, DGAT2, DGAT2-DT, DGCR6L, DGKA, DGKD, DGKZ, DHCR24, DHDDS, DHFR, DHPS, DHRS1, DHRS4-AS1, DHRS7B, DHX15, DHX29, DHX30, DHX33, DHX37, DHX38,
DHX8, DHX9, DIAPH1, DIAPH2, DIAPH3, DICER1, DICER1-AS1, DIDO1, DIMT1P1, DIRAS2, DIS3, DISC1, DISP3, DIXDC1, DKC1, DLG1, DLG1-AS1, DLG2, DLG5, DLL1, DLL4, DLST, DMAC2L, DMAP1, DMC1,
DMRT2, DMWD, DMXL1, DNAAF1, DNAAF19, DNAAF5, DNAH7, DNAI7, DNAJA1, DNAJA2, DNAJA2-DT, DNAJA3, DNAJB1, DNAJB11, DNAJB12, DNAJB2, DNAJB5, DNAJB5-DT, DNAJB6, DNAJB9, DNAJC1, DNAJC10, DNAJC11, DNAJC19, DNAJC25,
DNAJC25-GNG10, DNAJC30, DNAJC4, DNAJC5, DNAJC7, DNAJC8, DNAL1, DNASE1L1, DNASE1L3, DNM1, DNM1L, DNM2, DNMBP, DNMT1, DNMT3B, DNPH1, DOCK4, DOCK8, DOCK9, DOHH, DOP1A, DOT1L, DPAGT1, DPCD, DPH1,
DPH2, DPH7, DPP3, DPP7, DPP8, DPP9, DPY19L1, DPY19L2P3, DPY19L3, DPY19L3-DT, DPY19L4, DPY30, DPYSL2, DRAM1, DRAM2, DRAP1, DRC10, DRC9, DRG1, DRG2, DSCC1, DSE, DST, DTD2, DTL,
DTWD1, DTWD2, DTYMK, DUS1L, DUS2, DUS4L, DUSP1, DUSP11, DUSP12, DUSP2, DUSP28, DUSP5, DUSP6, DVL2, DYNC1LI1, DYNC1LI2, DYNC1LI2-DT, DYNC2I1, DYNLL1, DYNLL2, DYNLL2-DT, DYNLRB1, DYNLRB2, DYNLT2, DYRK2,
DYRK4, E2F2, E2F4, E2F6, EAF1, EAF2, EAPP, EBAG9, EBNA1BP2, ECE1, ECE2, ECHS1, ECI1, ECI2, ECI2-DT, ECPAS, ECSIT, EDA, EDC3, EDC4, EDEM3, EDIL3, EEA1, EEF1A1, EEF1A1P23,
EEF1AKMT1, EEF1AKMT2, EEF1AKMT3, EEF1E1, EEF1G, EEF2, EEIG1, EFCAB11, EFCAB14, EFCAB6, EFCAB6-DT, EFCAB7, EFHB, EFHC1, EFHC2, EFHD2, EFL1, EFNA3, EFNB1, EFR3B, EFTUD2, EHD1, EI24, EID2B, EIF2AK1,
EIF2AK4, EIF2B1, EIF2B2, EIF2B5, EIF2D, EIF2S2, EIF2S3, EIF3A, EIF3B, EIF3D, EIF3F, EIF3G, EIF3K, EIF3L, EIF4A1, EIF4A2, EIF4A3, EIF4B, EIF4E2, EIF4EBP2, EIF4G3, EIF4H, EIF5B, ELAC1, ELAPOR2,
ELAVL1, ELF1, ELL2, ELL3, ELOA, ELOA-AS1, ELOVL1, ELOVL5, ELP4, ELP6, EMC1-AS1, EMC10, EMC3, EMC4, EMC7, EMC8, EME2, EMG1, EMG1-1, EMID1, EML2, EML2-AS1, EML3, EML4, EMSY,
EMSY-DT, EMX1, ENAH, ENC1, ENDOG, ENDOV, ENKUR, ENO1, ENO3, ENOSF1, ENOX2, ENPP3, ENPP4, ENSG00000100101, ENSG00000105793, ENSG00000105889, ENSG00000111671, ENSG00000111850, ENSG00000116957, ENSG00000124224, ENSG00000124593, ENSG00000130703, ENSG00000133961, ENSG00000139323, ENSG00000140650,
ENSG00000141858, ENSG00000144455, ENSG00000144785, ENSG00000145075, ENSG00000148362, ENSG00000152926, ENSG00000154874, ENSG00000156273, ENSG00000158169, ENSG00000159216, ENSG00000163156, ENSG00000164053, ENSG00000167774, ENSG00000167807, ENSG00000171570, ENSG00000176700, ENSG00000176933, ENSG00000180071, ENSG00000180385, ENSG00000181135, ENSG00000181222, ENSG00000181741, ENSG00000182109, ENSG00000182257, ENSG00000188002,
ENSG00000188223, ENSG00000196096, ENSG00000196295, ENSG00000196951, ENSG00000197912, ENSG00000198948, ENSG00000200084, ENSG00000203321, ENSG00000203441, ENSG00000203546, ENSG00000203709, ENSG00000203761, ENSG00000204060, ENSG00000204860, ENSG00000205464, ENSG00000206828, ENSG00000212978, ENSG00000213160, ENSG00000213888, ENSG00000213904, ENSG00000214145, ENSG00000215154, ENSG00000215440, ENSG00000215447, ENSG00000215464,
ENSG00000215838, ENSG00000216331, ENSG00000220412, ENSG00000220804, ENSG00000221990, ENSG00000223282, ENSG00000223398, ENSG00000223473, ENSG00000223478, ENSG00000223605, ENSG00000223635, ENSG00000223725, ENSG00000224032, ENSG00000224157, ENSG00000224311, ENSG00000224418, ENSG00000224467, ENSG00000224505, ENSG00000224547, ENSG00000224616, ENSG00000224647, ENSG00000225138, ENSG00000225675, ENSG00000225806, ENSG00000225880,
ENSG00000225914, ENSG00000225975, ENSG00000225981, ENSG00000226314, ENSG00000226419, ENSG00000226465, ENSG00000226659, ENSG00000226747, ENSG00000226819, ENSG00000226856, ENSG00000226912, ENSG00000226942, ENSG00000227036, ENSG00000227398, ENSG00000227492, ENSG00000227540, ENSG00000227543, ENSG00000227671, ENSG00000227775, ENSG00000228043, ENSG00000228175, ENSG00000228274, ENSG00000228293, ENSG00000228327, ENSG00000228340,
ENSG00000228393, ENSG00000228624, ENSG00000228782, ENSG00000228839, ENSG00000229291, ENSG00000229388, ENSG00000229582, ENSG00000229766, ENSG00000229862, ENSG00000229989, ENSG00000230124, ENSG00000230157, ENSG00000230955, ENSG00000231154, ENSG00000231424, ENSG00000231441, ENSG00000231566, ENSG00000231584, ENSG00000231770, ENSG00000231793, ENSG00000232098, ENSG00000232298, ENSG00000232412, ENSG00000232504, ENSG00000232874,
ENSG00000233203, ENSG00000233246, ENSG00000233396, ENSG00000233531, ENSG00000233720, ENSG00000233871, ENSG00000233902, ENSG00000234174, ENSG00000234233, ENSG00000234509, ENSG00000235189, ENSG00000235366, ENSG00000235513, ENSG00000235910, ENSG00000235944, ENSG00000236021, ENSG00000236352, ENSG00000236514, ENSG00000236519, ENSG00000236677, ENSG00000236811, ENSG00000236816, ENSG00000237092, ENSG00000237193, ENSG00000237276,
ENSG00000237753, ENSG00000237945, ENSG00000237955, ENSG00000238045, ENSG00000238164, ENSG00000238290, ENSG00000239523, ENSG00000239569, ENSG00000240429, ENSG00000240875, ENSG00000241990, ENSG00000242073, ENSG00000242444, ENSG00000243024, ENSG00000243300, ENSG00000244036, ENSG00000244513, ENSG00000244627, ENSG00000244879, ENSG00000245059, ENSG00000245281, ENSG00000245322, ENSG00000245526, ENSG00000245552, ENSG00000245750,
ENSG00000245958, ENSG00000246095, ENSG00000246627, ENSG00000247199, ENSG00000247324, ENSG00000247735, ENSG00000248092, ENSG00000248101, ENSG00000248121, ENSG00000248275, ENSG00000248503, ENSG00000248884, ENSG00000248925, ENSG00000249189, ENSG00000249240, ENSG00000249494, ENSG00000249572, ENSG00000249673, ENSG00000250061, ENSG00000250159, ENSG00000250222, ENSG00000250299, ENSG00000250938, ENSG00000251131, ENSG00000251445,
ENSG00000251508, ENSG00000251569, ENSG00000252410, ENSG00000253172, ENSG00000253186, ENSG00000253395, ENSG00000253549, ENSG00000253603, ENSG00000253695, ENSG00000254027, ENSG00000254427, ENSG00000254554, ENSG00000254610, ENSG00000254635, ENSG00000254678, ENSG00000254842, ENSG00000254854, ENSG00000254860, ENSG00000254929, ENSG00000255045, ENSG00000255104, ENSG00000255121, ENSG00000255144, ENSG00000255145, ENSG00000255198,
ENSG00000255234, ENSG00000255254, ENSG00000255507, ENSG00000255508, ENSG00000255513, ENSG00000255517, ENSG00000255568, ENSG00000255835, ENSG00000255966, ENSG00000255992, ENSG00000256028, ENSG00000256030, ENSG00000256073, ENSG00000256100, ENSG00000256164, ENSG00000256566, ENSG00000256591, ENSG00000256594, ENSG00000256632, ENSG00000256742, ENSG00000256950, ENSG00000256966, ENSG00000257135, ENSG00000257221, ENSG00000257252,
ENSG00000257327, ENSG00000257800, ENSG00000257921, ENSG00000258017, ENSG00000258101, ENSG00000258186, ENSG00000258325, ENSG00000258384, ENSG00000258465, ENSG00000258539, ENSG00000258623, ENSG00000258674, ENSG00000258704, ENSG00000258881, ENSG00000258982, ENSG00000258999, ENSG00000259003, ENSG00000259053, ENSG00000259164, ENSG00000259316, ENSG00000259424, ENSG00000259467, ENSG00000259630, ENSG00000259685, ENSG00000259826,
ENSG00000259827, ENSG00000259843, ENSG00000259867, ENSG00000259943, ENSG00000260007, ENSG00000260057, ENSG00000260213, ENSG00000260274, ENSG00000260338, ENSG00000260342, ENSG00000260352, ENSG00000260565, ENSG00000260641, ENSG00000260729, ENSG00000260735, ENSG00000260778, ENSG00000260874, ENSG00000260992, ENSG00000261202, ENSG00000261303, ENSG00000261423, ENSG00000261553, ENSG00000261832, ENSG00000261886, ENSG00000262099,
ENSG00000262587, ENSG00000262633, ENSG00000262660, ENSG00000262879, ENSG00000263063, ENSG00000263212, ENSG00000263620, ENSG00000263809, ENSG00000263934, ENSG00000264148, ENSG00000264187, ENSG00000264538, ENSG00000264668, ENSG00000264772, ENSG00000265257, ENSG00000265818, ENSG00000266149, ENSG00000266673, ENSG00000266865, ENSG00000266904, ENSG00000267001, ENSG00000267002, ENSG00000267140, ENSG00000267179, ENSG00000267228
